TTC28 (Homo sapiens): relations recorded in MSigDB transcription factor motif sets

TTC28 has its expression controlled by LEF1; NFE2; TCF3.